Disease: Congenital Stationary Night Blindness 1I
Species: Rattus norvegicus
Database: Rat Genome Database disease ontology annotations
Identifier: DOID:9004519
Synonyms: congenital stationary night blindness, type 1I; CSNB1I
Parent terms: is a congenital stationary night blindness
Evidence codes: ISO sequence orthology

Genes annotated directly (1):
- Gucy2e (guanylate cyclase 2E): ISO from OMIM; ISO from ClinVar PMID:10766140
